# endocytosis: decreased (part 2 of 3)

Organism: Saccharomyces cerevisiae S288C
Source: Saccharomyces Genome Database phenotype annotations

The uptake and delivery of external materials or membrane constituents by the invagination of a small region of the plasma membrane to form a new membrane-bounded vesicle.

Genes whose perturbation gives this phenotype, continued:
- BAR1: null, systematic mutation set, nitrogen starvation, class 1 mutant specifically defective in starvation-induced internalization of Mup1p with fluorescen PMID:32744498
- YJL068C: null, systematic mutation set, defective internalization of a chimeric Snc1p reporter, GFP-Snc1-Suc2 PMID:19506040
- TWF1: null, classical genetics, defective internalization of a chimeric Snc1p reporter, GFP-Snc1-Suc2 reporter PMID:19506040; null, systematic mutation set, defective internalization of a chimeric Snc1p reporter, GFP-Snc1-Suc2 PMID:19506040
- HXT4: null, systematic mutation set, defective internalization of a chimeric Snc1p reporter, GFP-Snc1-Suc2 PMID:19506040
- SCD5: conditional, classical genetics, elevated temperature (37°C), reduction in Ste2p receptor-mediated endocytosis PMID:12956961; conditional, classical genetics, elevated temperature (37°C), reduction in fluid-phase endocytosis PMID:12956961
- GAL10 (bifunctional UDP-glucose 4-epimerase/aldose 1-epimerase): null, systematic mutation set, defective internalization of a chimeric Snc1p reporter, GFP-Snc1-Suc2 PMID:19506040
- ENT4: null, systematic mutation set, defective internalization of a chimeric Snc1p reporter, GFP-Snc1-Suc2 PMID:19506040
- RVS167: null, classical genetics, defective internalization of a chimeric Snc1p reporter, GFP-Snc1-Suc2 reporter PMID:19506040; null, systematic mutation set, defective internalization of a chimeric Snc1p reporter, GFP-Snc1-Suc2 PMID:19506040; null, classical genetics, severe defect in fluid-phase endocytosis PMID:24039741
- SAP30: null, systematic mutation set, defective internalization of a chimeric Snc1p reporter, GFP-Snc1-Suc2 PMID:19506040
- VPS15 (ubiquitin-binding serine/threonine protein kinase VPS15): null, systematic mutation set, defective internalization of a chimeric Snc1p reporter, GFP-Snc1-Suc2 PMID:19506040
- YPT6: null, systematic mutation set, defective internalization of a chimeric Snc1p reporter, GFP-Snc1-Suc2 PMID:19506040
- SHE4: null, systematic mutation set, defective internalization of a chimeric Snc1p reporter, GFP-Snc1-Suc2 PMID:19506040
- MDR1: null, systematic mutation set, defective internalization of a chimeric Snc1p reporter, GFP-Snc1-Suc2 PMID:19506040
- CSE2: null, systematic mutation set, defective internalization of a chimeric Snc1p reporter, GFP-Snc1-Suc2 PMID:19506040
- SIT4 (type 2A-related serine/threonine-protein phosphatase SIT4): null, systematic mutation set, defective internalization of a chimeric Snc1p reporter, GFP-Snc1-Suc2 PMID:19506040; null, systematic mutation set, nitrogen starvation, class 1 mutant specifically defective in starvation-induced internalization of Mup1p with fluorescen PMID:32744498
- GCN4: null, classical genetics, nitrogen starvation, starvation-induced endocytosis of Can1p is hampered PMID:32744498; null, classical genetics, nitrogen starvation, starvation-induced endocytosis of Mup1p is hampered PMID:32744498
- YNR021W (uncharacterized protein): null, systematic mutation set, defective internalization of a chimeric Snc1p reporter, GFP-Snc1-Suc2 PMID:19506040
- GSF2: null, systematic mutation set, defective internalization of a chimeric Snc1p reporter, GFP-Snc1-Suc2 PMID:19506040
- RPL40B: null, systematic mutation set, defective internalization of a chimeric Snc1p reporter, GFP-Snc1-Suc2 PMID:19506040
- BER1 (Ber1p): null, systematic mutation set, defective internalization of a chimeric Snc1p reporter, GFP-Snc1-Suc2 PMID:19506040
- VRP1: conditional, classical genetics, assayed by uptake of Lucifer yellow dye PMID:9742397; null, classical genetics, defective internalization of a chimeric Snc1p reporter, GFP-Snc1-Suc2 reporter PMID:19506040; null, systematic mutation set, defective internalization of a chimeric Snc1p reporter, GFP-Snc1-Suc2 PMID:19506040; 1 more
- PER1: null, systematic mutation set, defective internalization of a chimeric Snc1p reporter, GFP-Snc1-Suc2 PMID:19506040
- SOK1: null, systematic mutation set, defective internalization of a chimeric Snc1p reporter, GFP-Snc1-Suc2 PMID:19506040
- SPC1 (signal peptidase complex subunit SPC1): null, systematic mutation set, defective internalization of a chimeric Snc1p reporter, GFP-Snc1-Suc2 PMID:19506040
- RSA1: null, systematic mutation set, defective internalization of a chimeric Snc1p reporter, GFP-Snc1-Suc2 PMID:19506040
- SLT2: null, systematic mutation set, defective internalization of a chimeric Snc1p reporter, GFP-Snc1-Suc2 PMID:19506040
- ABP1: null, classical genetics, defective internalization of a chimeric Snc1p reporter, GFP-Snc1-Suc2 reporter PMID:19506040; null, systematic mutation set, defective internalization of a chimeric Snc1p reporter, GFP-Snc1-Suc2 PMID:19506040; null, classical genetics, moderate defect in fluid-phase endocytosis PMID:24039741
- ARG4: null, classical genetics, methionine excess, defective internalization in methionine-induced endocytosis of Mup1p with fluorescence remaining at  PMID:32744498; null, systematic mutation set, nitrogen starvation, class 1 mutant defective in starvation-induced internalization of Mup1p with fluorescence remaining  PMID:32744498
- DAL81: null, systematic mutation set, defective internalization of a chimeric Snc1p reporter, GFP-Snc1-Suc2 PMID:19506040
- HXT12: null, systematic mutation set, nitrogen starvation, class 1 mutant specifically defective in starvation-induced internalization of Mup1p with fluorescen PMID:32744498
- MIL1: null, systematic mutation set, defective internalization of a chimeric Snc1p reporter, GFP-Snc1-Suc2 PMID:19506040
- SNF3: null, systematic mutation set, defective internalization of a chimeric Snc1p reporter, GFP-Snc1-Suc2 PMID:19506040
- GPR1: null, systematic mutation set, nitrogen starvation, class 1 mutant specifically defective in starvation-induced internalization of Mup1p with fluorescen PMID:32744498
- CBC2: null, systematic mutation set, defective internalization of a chimeric Snc1p reporter, GFP-Snc1-Suc2 PMID:19506040
- LAS17: null, classical genetics, permissive temperature (24°C), receptor-mediated endocytosis severely deficient PMID:9742397; null, classical genetics, permissive temperature (25°C), very little dye taken up by the mutant, although trafficking through membrane compartments appears n PMID:9742397; null, classical genetics, ligand-dependent, receptor-mediated endocytosis is severely defective at 24 deg C, and completely bl PMID:10512884; 2 more
- HRB1: null, systematic mutation set, defective internalization of a chimeric Snc1p reporter, GFP-Snc1-Suc2 PMID:19506040
- BAS1: null, systematic mutation set, defective internalization of a chimeric Snc1p reporter, GFP-Snc1-Suc2 PMID:19506040
- WHI3: null, systematic mutation set, defective internalization of a chimeric Snc1p reporter, GFP-Snc1-Suc2 PMID:19506040
- YJL067W: null, systematic mutation set, defective internalization of a chimeric Snc1p reporter, GFP-Snc1-Suc2 PMID:19506040
- SRB2: null, systematic mutation set, nitrogen starvation, class 1 mutant specifically defective in starvation-induced internalization of Mup1p with fluorescen PMID:32744498
- LYS4: null, systematic mutation set, defective internalization of a chimeric Snc1p reporter, GFP-Snc1-Suc2 PMID:19506040
- INP52: null, classical genetics, defective internalization of a chimeric Snc1p reporter, GFP-Snc1-Suc2 reporter PMID:19506040; null, systematic mutation set, defective internalization of a chimeric Snc1p reporter, GFP-Snc1-Suc2 PMID:19506040
- FEN2: null, classical genetics, fluid-phase endocytosis assayed by lucifer yellow uptake PMID:15020461; null, systematic mutation set, defective internalization of a chimeric Snc1p reporter, GFP-Snc1-Suc2 PMID:19506040
- YUR1: null, systematic mutation set, nitrogen starvation, class 1 mutant specifically defective in starvation-induced internalization of Mup1p with fluorescen PMID:32744498
- PKH3: null, systematic mutation set, nitrogen starvation, class 1 mutant specifically defective in starvation-induced internalization of Mup1p with fluorescen PMID:32744498
- CRN1: null, classical genetics, defective internalization of a chimeric Snc1p reporter, GFP-Snc1-Suc2 reporter PMID:19506040; null, systematic mutation set, defective internalization of a chimeric Snc1p reporter, GFP-Snc1-Suc2 PMID:19506040
- RPP1A: null, systematic mutation set, defective internalization of a chimeric Snc1p reporter, GFP-Snc1-Suc2 PMID:19506040; null, systematic mutation set, nitrogen starvation, class 1 mutant specifically defective in starvation-induced internalization of Mup1p with fluorescen PMID:32744498
- RSP5 (NEDD4 family E3 ubiquitin-protein ligase): reduction of function, classical genetics, nitrogen starvation, reduction in starvation-induced endocytosis of Mup1p PMID:32744498
- KRE28: null, systematic mutation set, defective internalization of a chimeric Snc1p reporter, GFP-Snc1-Suc2 PMID:19506040
- THR4: null, classical genetics, fluid-phase endocytosis assayed by lucifer yellow uptake PMID:15020461
- YEL067C: null, systematic mutation set, defective internalization of a chimeric Snc1p reporter, GFP-Snc1-Suc2 PMID:19506040
- RTN1: null, systematic mutation set, defective internalization of a chimeric Snc1p reporter, GFP-Snc1-Suc2 PMID:19506040
- SNI445: null, systematic mutation set, defective internalization of a chimeric Snc1p reporter, GFP-Snc1-Suc2 PMID:19506040
- LAS21: null, systematic mutation set, defective internalization of a chimeric Snc1p reporter, GFP-Snc1-Suc2 PMID:19506040
- SEC63: conditional, classical genetics, elevated temperature (37°C), modest defect in endocytosis of lipids PMID:8253840
- GCN5: null, systematic mutation set, defective internalization of a chimeric Snc1p reporter, GFP-Snc1-Suc2 PMID:19506040; null, systematic mutation set, nitrogen starvation, class 1 mutant specifically defective in starvation-induced internalization of Mup1p with fluorescen PMID:32744498
- TUS1: null, systematic mutation set, defective internalization of a chimeric Snc1p reporter, GFP-Snc1-Suc2 PMID:19506040
- NHP6A: null, systematic mutation set, defective internalization of a chimeric Snc1p reporter, GFP-Snc1-Suc2 PMID:19506040
- VAM3: null, classical genetics, methionine excess, defective internalization in methionine-induced endocytosis of Mup1p with fluorescence remaining at  PMID:32744498; null, systematic mutation set, nitrogen starvation, class 2 mutant specifically defective in starvation-induced sorting of internalized Mup1p with fluor PMID:32744498
- AIM19: null, systematic mutation set, nitrogen starvation, class 1 mutant specifically defective in starvation-induced internalization of Mup1p with fluorescen PMID:32744498
- RPL34A: null, systematic mutation set, defective internalization of a chimeric Snc1p reporter, GFP-Snc1-Suc2 PMID:19506040
- MRPL3: null, systematic mutation set, defective internalization of a chimeric Snc1p reporter, GFP-Snc1-Suc2 PMID:19506040
- VPS25: null, classical genetics, methionine excess, defective internalization in methionine-induced endocytosis of Mup1p with fluorescence remaining at  PMID:32744498; null, systematic mutation set, nitrogen starvation, class 3 mutant specifically defective in starvation-induced sorting of internalized Mup1p with fluor PMID:32744498
- MRPL10: null, systematic mutation set, defective internalization of a chimeric Snc1p reporter, GFP-Snc1-Suc2 PMID:19506040
- PKH2: null, systematic mutation set, defective internalization of a chimeric Snc1p reporter, GFP-Snc1-Suc2 PMID:19506040
- STP22: null, systematic mutation set, defective internalization of a chimeric Snc1p reporter, GFP-Snc1-Suc2 PMID:19506040; null, classical genetics, methionine excess, defective internalization in methionine-induced endocytosis of Mup1p with fluorescence remaining at  PMID:32744498; null, systematic mutation set, nitrogen starvation, class 3 mutant specifically defective in starvation-induced sorting of internalized Mup1p with fluor PMID:32744498
- YNL266W: null, systematic mutation set, defective internalization of a chimeric Snc1p reporter, GFP-Snc1-Suc2 PMID:19506040
- KES1: null, systematic mutation set, defective internalization of a chimeric Snc1p reporter, GFP-Snc1-Suc2 PMID:19506040
- DHH1 (DExD/H-box ATP-dependent RNA helicase DHH1): null, systematic mutation set, defective internalization of a chimeric Snc1p reporter, GFP-Snc1-Suc2 PMID:19506040
- RIM11: null, systematic mutation set, defective internalization of a chimeric Snc1p reporter, GFP-Snc1-Suc2 PMID:19506040
- IST3: null, systematic mutation set, defective internalization of a chimeric Snc1p reporter, GFP-Snc1-Suc2 PMID:19506040
- SDA1: conditional, classical genetics, elevated temperature (37°C), fluid phase endocytosis strongly reduced PMID:10704371
- WHI2: null, classical genetics, fluid-phase endocytosis assayed by lucifer yellow uptake PMID:15020461; null, systematic mutation set, nitrogen starvation, class 1 mutant specifically defective in starvation-induced internalization of Mup1p with fluorescen PMID:32744498
- SWI3: null, systematic mutation set, defective internalization of a chimeric Snc1p reporter, GFP-Snc1-Suc2 PMID:19506040
- ENT1: null, systematic mutation set, defective internalization of a chimeric Snc1p reporter, GFP-Snc1-Suc2 PMID:19506040
- SLA2: conditional, classical genetics, elevated temperature (37°C), defect in the internalization step of receptor-mediated endocytosis; reversible PMID:8380177; null, classical genetics, severe defect in fluid-phase endocytosis PMID:24039741
- LSB3 (Lsb3p): null, classical genetics, defective internalization of a chimeric Snc1p reporter, GFP-Snc1-Suc2 reporter PMID:19506040; null, systematic mutation set, defective internalization of a chimeric Snc1p reporter, GFP-Snc1-Suc2 PMID:19506040; null, classical genetics, moderate defect in fluid-phase endocytosis PMID:34010635
- RIM15: null, systematic mutation set, nitrogen starvation, class 1 mutant specifically defective in starvation-induced internalization of Mup1p with fluorescen PMID:32744498
- ADE12: null, systematic mutation set, defective internalization of a chimeric Snc1p reporter, GFP-Snc1-Suc2 PMID:19506040
- GCN1: null, classical genetics, nitrogen starvation, starvation-induced endocytosis of Mup1p is hampered PMID:32744498
- BEM2: null, systematic mutation set, defective internalization of a chimeric Snc1p reporter, GFP-Snc1-Suc2 PMID:19506040; null, systematic mutation set, nitrogen starvation, class 1 mutant specifically defective in starvation-induced internalization of Mup1p with fluorescen PMID:32744498
- BRO1: null, classical genetics, methionine excess, defective internalization in methionine-induced endocytosis of Mup1p with fluorescence remaining at  PMID:32744498; null, systematic mutation set, nitrogen starvation, class 3 mutant specifically defective in starvation-induced sorting of internalized Mup1p with fluor PMID:32744498
- DIG1: null, systematic mutation set, defective internalization of a chimeric Snc1p reporter, GFP-Snc1-Suc2 PMID:19506040
- PSP2: null, systematic mutation set, defective internalization of a chimeric Snc1p reporter, GFP-Snc1-Suc2 PMID:19506040
- PMA2: null, systematic mutation set, defective internalization of a chimeric Snc1p reporter, GFP-Snc1-Suc2 PMID:19506040
- AIM44: null, systematic mutation set, defective internalization of a chimeric Snc1p reporter, GFP-Snc1-Suc2 PMID:19506040
- SKY1: null, systematic mutation set, nitrogen starvation, class 1 mutant specifically defective in starvation-induced internalization of Mup1p with fluorescen PMID:32744498
- BUD31: null, systematic mutation set, defective internalization of a chimeric Snc1p reporter, GFP-Snc1-Suc2 PMID:19506040
- SOH1: null, systematic mutation set, defective internalization of a chimeric Snc1p reporter, GFP-Snc1-Suc2 PMID:19506040; null, systematic mutation set, nitrogen starvation, class 1 mutant specifically defective in starvation-induced internalization of Mup1p with fluorescen PMID:32744498
- VPS35: null, systematic mutation set, nitrogen starvation, class 2 mutant specifically defective in starvation-induced sorting of internalized Mup1p with fluor PMID:32744498
- RCI37: null, systematic mutation set, nitrogen starvation, class 1 mutant specifically defective in starvation-induced internalization of Mup1p with fluorescen PMID:32744498
- CSI2: null, systematic mutation set, defective internalization of a chimeric Snc1p reporter, GFP-Snc1-Suc2 PMID:19506040
- SFP1 (zinc-coordinating transcription factor SFP1): null, systematic mutation set, defective internalization of a chimeric Snc1p reporter, GFP-Snc1-Suc2 PMID:19506040
- TIM21: null, systematic mutation set, nitrogen starvation, class 1 mutant specifically defective in starvation-induced internalization of Mup1p with fluorescen PMID:32744498
- BZZ1 (Bzz1p): null, classical genetics, defective internalization of a chimeric Snc1p reporter, GFP-Snc1-Suc2 reporter PMID:19506040; null, systematic mutation set, defective internalization of a chimeric Snc1p reporter, GFP-Snc1-Suc2 PMID:19506040
- THP1: null, systematic mutation set, defective internalization of a chimeric Snc1p reporter, GFP-Snc1-Suc2 PMID:19506040
- LOH1: null, systematic mutation set, defective internalization of a chimeric Snc1p reporter, GFP-Snc1-Suc2 PMID:19506040
- ASC1: null, systematic mutation set, defective internalization of a chimeric Snc1p reporter, GFP-Snc1-Suc2 PMID:19506040
- GCN3: null, classical genetics, nitrogen starvation, starvation-induced endocytosis of Mup1p is hampered PMID:32744498; null, systematic mutation set, nitrogen starvation, class 1 mutant specifically defective in starvation-induced internalization of Mup1p with fluorescen PMID:32744498
- IXR1: null, systematic mutation set, defective internalization of a chimeric Snc1p reporter, GFP-Snc1-Suc2 PMID:19506040
- TRM9: null, systematic mutation set, defective internalization of a chimeric Snc1p reporter, GFP-Snc1-Suc2 PMID:19506040
- HAC1 (transcription factor HAC1): null, systematic mutation set, defective internalization of a chimeric Snc1p reporter, GFP-Snc1-Suc2 PMID:19506040
- NAT3: null, systematic mutation set, defective internalization of a chimeric Snc1p reporter, GFP-Snc1-Suc2 PMID:19506040
- YGR259C: null, systematic mutation set, defective internalization of a chimeric Snc1p reporter, GFP-Snc1-Suc2 PMID:19506040
- GLC8: null, systematic mutation set, defective internalization of a chimeric Snc1p reporter, GFP-Snc1-Suc2 PMID:19506040
- MEF1: null, systematic mutation set, defective internalization of a chimeric Snc1p reporter, GFP-Snc1-Suc2 PMID:19506040
- EDE1: null, classical genetics, fluid-phase endocytosis is strongly altered PMID:10954428; null, classical genetics, defective internalization of a chimeric Snc1p reporter, GFP-Snc1-Suc2 reporter PMID:19506040; null, systematic mutation set, defective internalization of a chimeric Snc1p reporter, GFP-Snc1-Suc2 PMID:19506040
- YEL045C: null, systematic mutation set, defective internalization of a chimeric Snc1p reporter, GFP-Snc1-Suc2 PMID:19506040
- RAD6: null, systematic mutation set, defective internalization of a chimeric Snc1p reporter, GFP-Snc1-Suc2 PMID:19506040
- RPL14A: null, systematic mutation set, nitrogen starvation, class 1 mutant specifically defective in starvation-induced internalization of Mup1p with fluorescen PMID:32744498
- PUB1: null, systematic mutation set, defective internalization of a chimeric Snc1p reporter, GFP-Snc1-Suc2 PMID:19506040
- GTB1: null, systematic mutation set, defective internalization of a chimeric Snc1p reporter, GFP-Snc1-Suc2 PMID:19506040
- ERG24 (delta(14)-sterol reductase): null, systematic mutation set, defective internalization of a chimeric Snc1p reporter, GFP-Snc1-Suc2 PMID:19506040
- TLG1: null, classical genetics PMID:9843576
- ROQ1: null, systematic mutation set, nitrogen starvation, class 1 mutant specifically defective in starvation-induced internalization of Mup1p with fluorescen PMID:32744498
- MNN11: null, systematic mutation set, defective internalization of a chimeric Snc1p reporter, GFP-Snc1-Suc2 PMID:19506040
- HIT1: null, systematic mutation set, defective internalization of a chimeric Snc1p reporter, GFP-Snc1-Suc2 PMID:19506040
- TRP3: null, systematic mutation set, nitrogen starvation, class 1 mutant specifically defective in starvation-induced internalization of Mup1p with fluorescen PMID:32744498
- KTR7: null, systematic mutation set, defective internalization of a chimeric Snc1p reporter, GFP-Snc1-Suc2 PMID:19506040
- ARE1: null, systematic mutation set, defective internalization of a chimeric Snc1p reporter, GFP-Snc1-Suc2 PMID:19506040
- BPH1: null, classical genetics PMID:35343566
- OPI9: null, systematic mutation set, defective internalization of a chimeric Snc1p reporter, GFP-Snc1-Suc2 PMID:19506040
- CSR2 (Csr2p): null, systematic mutation set, defective internalization of a chimeric Snc1p reporter, GFP-Snc1-Suc2 PMID:19506040
- HCH1: null, systematic mutation set, nitrogen starvation, class 1 mutant specifically defective in starvation-induced internalization of Mup1p with fluorescen PMID:32744498
- TPI1: null, systematic mutation set, defective internalization of a chimeric Snc1p reporter, GFP-Snc1-Suc2 PMID:19506040
- RIM1: null, systematic mutation set, defective internalization of a chimeric Snc1p reporter, GFP-Snc1-Suc2 PMID:19506040
- AKL1: overexpression, classical genetics PMID:17178891; activation, classical genetics, reduction in fluid-phase endocytosis PMID:28069741; unspecified, classical genetics, reduction in fluid-phase endocytosis PMID:29895620
- VPS20: null, classical genetics, methionine excess, defective internalization in methionine-induced endocytosis of Mup1p with fluorescence remaining at  PMID:32744498; null, systematic mutation set, nitrogen starvation, class 3 mutant specifically defective in starvation-induced sorting of internalized Mup1p with fluor PMID:32744498
- PIK1: conditional, classical genetics, elevated temperature (37°C) PMID:10930462
- SBP1: null, systematic mutation set, nitrogen starvation, class 1 mutant specifically defective in starvation-induced internalization of Mup1p with fluorescen PMID:32744498
- KAP95: unspecified, classical genetics PMID:17286805
- CDC10: null, systematic mutation set, defective internalization of a chimeric Snc1p reporter, GFP-Snc1-Suc2 PMID:19506040
- BRE4 (Bre4p): null, systematic mutation set, defective internalization of a chimeric Snc1p reporter, GFP-Snc1-Suc2 PMID:19506040
- SEC17: conditional, classical genetics, elevated temperature (37°C) PMID:8253840
- DID2: null, systematic mutation set, defective internalization of a chimeric Snc1p reporter, GFP-Snc1-Suc2 PMID:19506040; null, classical genetics, methionine excess, defective internalization in methionine-induced endocytosis of Mup1p with fluorescence remaining at  PMID:32744498; null, systematic mutation set, nitrogen starvation, class 3 mutant specifically defective in starvation-induced sorting of internalized Mup1p with fluor PMID:32744498
- ISA2 (Isa2p): null, systematic mutation set, defective internalization of a chimeric Snc1p reporter, GFP-Snc1-Suc2 PMID:19506040
- YGR242W: null, systematic mutation set, defective internalization of a chimeric Snc1p reporter, GFP-Snc1-Suc2 PMID:19506040
- SLI15: null, systematic mutation set, defective internalization of a chimeric Snc1p reporter, GFP-Snc1-Suc2 PMID:19506040
- IST1: null, systematic mutation set, nitrogen starvation, class 1 mutant specifically defective in starvation-induced internalization of Mup1p with fluorescen PMID:32744498
- RPL7A: null, systematic mutation set, defective internalization of a chimeric Snc1p reporter, GFP-Snc1-Suc2 PMID:19506040
- VPS16: null, systematic mutation set, defective internalization of a chimeric Snc1p reporter, GFP-Snc1-Suc2 PMID:19506040
- JJJ2: null, systematic mutation set, nitrogen starvation, class 1 mutant specifically defective in starvation-induced internalization of Mup1p with fluorescen PMID:32744498
- BBC1: null, classical genetics, defective internalization of a chimeric Snc1p reporter, GFP-Snc1-Suc2 reporter PMID:19506040; null, systematic mutation set, defective internalization of a chimeric Snc1p reporter, GFP-Snc1-Suc2 PMID:19506040
- YER137C: null, systematic mutation set, nitrogen starvation, class 1 mutant specifically defective in starvation-induced internalization of Mup1p with fluorescen PMID:32744498
- DOA4: null, systematic mutation set, nitrogen starvation, class 3 mutant specifically defective in starvation-induced sorting of internalized Mup1p with fluor PMID:32744498
- NAM2 (leucine--tRNA ligase NAM2): null, systematic mutation set, defective internalization of a chimeric Snc1p reporter, GFP-Snc1-Suc2 PMID:19506040
- MSL1: null, systematic mutation set, defective internalization of a chimeric Snc1p reporter, GFP-Snc1-Suc2 PMID:19506040
- LYS1: null, systematic mutation set, defective internalization of a chimeric Snc1p reporter, GFP-Snc1-Suc2 PMID:19506040
- SKN1: null, systematic mutation set, defective internalization of a chimeric Snc1p reporter, GFP-Snc1-Suc2 PMID:19506040
- ARC18: null, systematic mutation set, defective internalization of a chimeric Snc1p reporter, GFP-Snc1-Suc2 PMID:19506040
- SSN3: null, systematic mutation set, defective internalization of a chimeric Snc1p reporter, GFP-Snc1-Suc2 PMID:19506040
- ALG5: null, systematic mutation set, defective internalization of a chimeric Snc1p reporter, GFP-Snc1-Suc2 PMID:19506040
- UBP6: null, systematic mutation set, nitrogen starvation, class 1 mutant specifically defective in starvation-induced internalization of Mup1p with fluorescen PMID:32744498
- FRE2: null, systematic mutation set, nitrogen starvation, class 1 mutant specifically defective in starvation-induced internalization of Mup1p with fluorescen PMID:32744498
- TLG2: null, classical genetics, defect in fluid-phase endocytosis, assayed by lucifer yellow uptake PMID:9565594; null, classical genetics, half-life of Ste3p is enhanced, with residual protein located at the cell surface due to defective i PMID:9565594; null, classical genetics PMID:9763449
- VID28: null, systematic mutation set, nitrogen starvation, class 1 mutant specifically defective in starvation-induced internalization of Mup1p with fluorescen PMID:32744498
- ERG3: null, systematic mutation set, defective internalization of a chimeric Snc1p reporter, GFP-Snc1-Suc2 PMID:19506040
- IES5: null, systematic mutation set, defective internalization of a chimeric Snc1p reporter, GFP-Snc1-Suc2 PMID:19506040
- TPS2: null, systematic mutation set, defective internalization of a chimeric Snc1p reporter, GFP-Snc1-Suc2 PMID:19506040
- ALG3: null, systematic mutation set, defective internalization of a chimeric Snc1p reporter, GFP-Snc1-Suc2 PMID:19506040
- SHE3: null, systematic mutation set, nitrogen starvation, class 1 mutant specifically defective in starvation-induced internalization of Mup1p with fluorescen PMID:32744498
- TPO2: null, systematic mutation set, defective internalization of a chimeric Snc1p reporter, GFP-Snc1-Suc2 PMID:19506040
- ERD1: null, systematic mutation set, defective internalization of a chimeric Snc1p reporter, GFP-Snc1-Suc2 PMID:19506040
- MSN5 (karyopherin MSN5): null, systematic mutation set, defective internalization of a chimeric Snc1p reporter, GFP-Snc1-Suc2 PMID:19506040
- RGD3: null, systematic mutation set, nitrogen starvation, class 1 mutant specifically defective in starvation-induced internalization of Mup1p with fluorescen PMID:32744498
- TDA2: null, classical genetics, small but significant defect in fluid-phase endocytosis PMID:28706108
- ZAP1: null, systematic mutation set, defective internalization of a chimeric Snc1p reporter, GFP-Snc1-Suc2 PMID:19506040
- MSS1: null, systematic mutation set, defective internalization of a chimeric Snc1p reporter, GFP-Snc1-Suc2 PMID:19506040
- LRP1: null, systematic mutation set, defective internalization of a chimeric Snc1p reporter, GFP-Snc1-Suc2 PMID:19506040
- GIM3: null, systematic mutation set, defective internalization of a chimeric Snc1p reporter, GFP-Snc1-Suc2 PMID:19506040
- RIM21: null, systematic mutation set, defective internalization of a chimeric Snc1p reporter, GFP-Snc1-Suc2 PMID:19506040; null, systematic mutation set, nitrogen starvation, class 1 mutant specifically defective in starvation-induced internalization of Mup1p with fluorescen PMID:32744498
- ARP2: conditional, classical genetics, permissive temperature (25°C), defective fluid-phase endocytosis PMID:8698808
- AAD4: null, systematic mutation set, defective internalization of a chimeric Snc1p reporter, GFP-Snc1-Suc2 PMID:19506040
- FCY1: null, systematic mutation set, nitrogen starvation, class 1 mutant specifically defective in starvation-induced internalization of Mup1p with fluorescen PMID:32744498
- TNA1: null, classical genetics, methionine excess, defective internalization in methionine-induced endocytosis of Mup1p with fluorescence remaining at  PMID:32744498; null, systematic mutation set, nitrogen starvation, class 2 mutant specifically defective in starvation-induced sorting of internalized Mup1p with fluor PMID:32744498
- SLA1 (cytoskeletal protein-binding protein SLA1): null, classical genetics, defect in the internalization step of receptor-mediated endocytosis, using Ste2p as a reporter in al PMID:11950888; null, classical genetics, significant defect in fluid-phase endocytosis; decrease from >90% to about 58% internalization PMID:11950888; null, classical genetics, reduction in fluid-phase endocytosis PMID:17178891; 8 more

Child terms with annotated genes: endocytosis: decreased (sirolimus) (8); endocytosis: decreased (cycloheximide) (3); endocytosis: decreased (FM 4-64 dye) (1); endocytosis: decreased (hydrogen peroxide) (1)
